# 4-trimethylammoniobutyraldehyde dehydrogenase (NAD+) activity

Organism: Macaca mulatta
Source: Gene Ontology annotations
Aspect: molecular function
Evidence codes: IBA biological aspect of ancestor; IEA electronic annotation

Catalysis of the reaction: 4-(trimethylamino)butanal + NAD+ + H2O = 4-(trimethylamino)butanoate + NADH + 2 H+.

Genes annotated directly (1):
- ALDH9A1 (aldehyde dehydrogenase 9 family member A1): enables, IEA; IBA

Identifier: GO:0047105
Parent terms: is a aldehyde dehydrogenase (NAD+) activity
